Organism: Homo sapiens
Source: ENCODE eCLIP, as collected in the RBP Gene Set Collection v1.0
Content: genes whose RNA carries reproducible eCLIP peaks of the protein in the named cell line

Bound RNAs (637):
AARS1, AATF, ABCB10, ABL1, ACACA, ACAP2, ACIN1, ACLY, ACO2, ACTB, ACTN1, ACTN4, ACTR3, ADAR, ADD1, ADD2, AFDN, AFG3L2, AGRN, AHCTF1, AHNAK, AKAP11, AKAP8L, ALDOA, ANAPC1,
ANAPC5, ANK1, ANKHD1, ANKHD1-EIF4EBP3, ANKLE2, ANKRD11, ANKRD17, ANKRD27, ANKRD52, ANXA11, AP1B1, AP2A1, AP2B1, AP2M1, AP3D1, AQR, ARAP1, ARCN1, ARHGAP35, ARHGEF1, ARHGEF12, ARHGEF2, ARID1A, ARID3A, ARPC1B,
ARVCF, ASCC3, ATAD2, ATIC, ATP2A2, ATP5F1A, ATP5F1B, ATP6V0A2, AXIN1, BACH1, BAG6, BAHD1, BAZ1B, BAZ2A, BCOR, BCR, BIRC6, BLTP2, BLTP3A, BOP1, BPTF, BRD4, BRPF1, BRPF3, BUB1,
C1QBP, CABIN1, CACYBP, CAD, CAMSAP1, CAND1, CAP1, CAPN1, CAPN2, CAPN7, CAPRIN1, CCDC88A, CCHCR1, CCNA2, CCT3, CCT4, CCT5, CCT6A, CCT7, CDC42BPA, CDC42BPB, CDK13, CDK5RAP2, CDYL, CELSR2,
CENPF, CEP350, CHAF1A, CHD1, CHD1L, CHD3, CHD4, CHD8, CHERP, CKAP5, CLASP2, CLPX, CLTC, CLUH, CMIP, CNOT1, CNOT12, COPA, COPB1, COPB2, COPE, CORO1C, CORO7, CORO7-PAM16, CPNE1,
CPSF1, CREBBP, CSDE1, CSNK1G2, CSNK2A1, CTCF, CTCFL, CTDSP2, CTNNA1, CTNNAL1, CTNNB1, CTNND1, CTTN, CUL1, CUL7, CYFIP1, DAXX, DCAF1, DCTN1, DDB1, DDX1, DDX17, DDX21, DDX24, DDX5,
DDX54, DDX6, DHX30, DHX38, DIAPH1, DIP2B, DLAT, DLK1, DNAAF5, DNAJC2, DNM2, DNMT1, DOCK11, DOCK8, DOT1L, DROSHA, DYNC1H1, DYNC1I2, EDC4, EEF2, EFTUD2, EHBP1L1, EIF2AK4, EIF3A, EIF3B,
EIF3D, EIF4G1, EIF4G2, ELOA, ENO1, EP300, EP400, EPPK1, EPRS1, ESPN, ESYT1, ESYT2, FASN, FBH1, FERMT3, FKBP8, FLNA, FLNB, FLNC, FMC1-LUC7L2, FSCN1, FXR2, GAPVD1, GART, GBF1,
GCN1, GMPS, GNAS, GNL2, GOLGA2, GOLGA3, GP1BB, GSE1, GSPT1, GSTP1, GTF2I, GTF3C1, H2AC13, HADHA, HBS1L, HCFC1, HDAC2, HDAC5, HDGF, HDLBP, HEATR1, HECTD1, HECTD4, HELZ2, HERC1,
HERC2, HIC2, HK1, HK2, HMGXB3, HNRNPA0, HNRNPAB, HNRNPF, HNRNPL, HNRNPR, HNRNPU, HNRNPUL1, HNRNPUL2, HNRNPUL2-BSCL2, HSP90AA1, HSP90AB1, HSPA4, HSPA8, HSPA9, HSPD1, HTATSF1, HTT, HUWE1, IARS1, IARS2,
ICE1, ILF3, IMPDH2, INTS1, IPO5, IPO7, IQGAP1, IQSEC1, IRF2BP2, ISYNA1, ITGB1, JADE1, JAK1, JARID2, KAT6A, KDM1A, KDM1B, KDM2A, KDM3A, KDM3B, KDM4B, KDM5A, KDM5B, KDM5C, KHSRP,
KIF13A, KIF1B, KIF1C, KIF5B, KLC1, KLHL21, KLHL7, KMT2A, KMT2D, KNL1, KPNB1, LARP1, LARS1, LIG1, LMNA, LMNB1, LMNB2, LONP1, LRBA, LRP5, LRPPRC, LRRC41, LRRFIP1, LTBP4, LUC7L2,
LZTR1, MACF1, MADD, MAP1A, MAP1B, MAP1S, MAP4, MAP4K4, MAP7D1, MARS1, MCCC2, MCL1, MCM2, MCM3, MCM3AP, MCM4, MCM5, MCM6, MCM7, MDC1, MDH2, MDM2, MDN1, MED13L, MFN2,
MIA3, MIB1, MICAL2, MIR6501, MIR6738, MIR6852, MIR8072, MKI67, MSH2, MSH6, MSN, MTA2, MTCL2, MTDH, MTHFD1, MTOR, MTR, MYBBP1A, MYC, MYH10, MYH9, MYO1D, MYO9B, NAA15, NARF,
NARS1, NBAS, NBEAL2, NCAPD2, NCAPG, NCAPG2, NCOA4, NCOR2, NDUFAB1, NDUFB9, NDUFV1, NF1, NIPBL, NNT, NOC2L, NOL8, NOLC1, NR2F6, NRDC, NSD1, NUCLEOLIN, NUMA1, NUP133, NUP155, NUP160,
NUP188, NUP205, NUP214, NUP98, ODC1, OGDH, OPA1, ORC1, PA2G4, PAK2, PARP1, PARP14, PCBP1, PCM1, PDCD11, PDCD6IP, PDHA1, PDS5A, PELP1, PFKL, PGK1, PHF10, PHF3, PHRF1, PI4KA,
PI4KB, PICALM, PIEZO1, PIK3CB, PITRM1, PKN1, PKP3, PLEC, PLEKHM2, PLIN3, PML, POLD1, POLE, POLG, POLR2A, POLR2B, POLRMT, PPA1, PPFIA1, PPM1F, PPP1R10, PPP1R15B, PPP1R18, PPP1R9B, PPP2R1A,
PPP4R3A, PPP6R2, PRAME, PRKCB, PRKDC, PRPF40A, PRPF6, PRPF8, PRRC2A, PRRC2B, PRRC2C, PSAP, PSMB2, PSMD1, PSMD2, PSMD3, PSME4, PTBP3, PTK2, PTPN11, PTPN23, PTPRJ, RAB11FIP1, RABL6, RAD21,
RAD50, RALBP1, RALY, RANBP2, RAPGEF1, RAVER1, RB1CC1, RBM12, RBM15, RBM17, RBM27, RCC1L, REPIN1, RHOBTB3, RIF1, RMDN3, RNF213, RNF40, RO60, ROCK1, ROCK2, RREB1, RRM1, RRP1B, RSKR,
SAMD1, SART1, SBNO1, SCAF11, SCRIB, SDHA, SDHB, SEC16A, SEC24C, SEC31A, SEPTIN5, SERBP1, SETD1B, SETX, SF1, SF3A1, SF3A3, SF3B1, SF3B2, SF3B3, SFPQ, SLBP, SLC25A1, SLC4A2, SLK,
SLTM, SMARCA4, SMARCA5, SMARCC1, SMARCC2, SMC1A, SMC3, SMC4, SMCHD1, SMG1, SND1, SNRNP200, SNRNP70, SON, SPAG5, SPART, SPEN, SPG11, SPTB, SPTBN1, SPTBN2, SPTLC2, SRCAP, SRPRA, SRRM2,
SSRP1, STAG2, STAT5B, STIM1, STIP1, STK11, STK24, STXBP2, SUGP2, SUPT16H, SUPT6H, SYNCRIP, TACC3, TAF7, TALDO1, TARS1, TASOR, TCF3, TCOF1, TCP1, TGM2, THRAP3, TIMELESS, TJP1, TJP2,
TLE3, TLN1, TMPO, TNKS, TNPO1, TNPO3, TNRC18, TOMM70, TOP1, TOP2A, TOP2B, TPR, TRAFD1, TRANK1, TRAP1, TRIM24, TRIM27, TRIM28, TRIM56, TRIP12, TRPC4AP, TRRAP, TSC22D2, TTC3, TUBA1B,
TUBA1C, TUBGCP2, TUFM, TXNRD1, TYMS, U2AF2, UBA1, UBA2, UBA6, UBC, UBE3A, UBE3C, UBE4B, UBR3, UBR4, UBR5, UBTF, UHMK1, UNC13D, UPF1, UQCRC1, URB1, URI1, USP1, USP10,
USP20, USP24, USP47, USP7, USP9X, VAPA, VARS1, VAT1, VCL, VCP, VIRMA, VPS13D, WDR1, WDR6, WNK1, XAB2, XBP1, XPC, XPO5, XPO6, XPOT, XRCC5, XRCC6, YARS1, YDJC,
YTHDF2, ZBED4, ZC3H18, ZC3H4, ZMYM3, ZNF106, ZNF12, ZNF217, ZNF282, ZNF598, ZNF768, ZNF775

RNA-binding protein and cell line: FXR2 K562
